Organism: Homo sapiens
Source: Harmonizome dataset GO Cellular Component Annotations 2015
Set type: cellular component

Genes (8):
COL15A1 COL4A1 COL4A2 COL4A3 COL4A4 COL4A5 COL4A6 COL8A1

Set: basement membrane collagen trimer
Any collagen timer that is part of a basement membrane. (Gene Ontology, GO_0098651)
Link: http://amigo.geneontology.org/amigo/term/GO:0098651
